Organism: Mus musculus
Source: Gene Ontology annotations
Aspect: molecular function
Evidence codes: IBA biological aspect of ancestor; IDA direct assay; IEA electronic annotation; ISO sequence orthology; ISS sequence or structural similarity

Genes annotated directly (2):
- Hemk2 (HemK methyltransferase 2, ETF1 glutamine and histone H4 lysine): enables, ISO
- Mettl4 (methyltransferase 4, N6-adenosine): enables, IDA PMID:30982744; IEA; IBA; ISO

Shown not to apply (1):
- Hemk2 : enables, ISS

GO term: site-specific DNA-methyltransferase (adenine-specific) activity
Catalysis of the reaction: S-adenosyl-L-methionine + DNA adenine = S-adenosyl-L-homocysteine + DNA 6-methylaminopurine.
Identifier: GO:0009007
Parent terms: is a S-adenosylmethionine-dependent methyltransferase activity; is a DNA-methyltransferase activity
